Transcription factor: TGA3 (AT1G22070)
Species: Arabidopsis thaliana
Database: AGRIS AtRegNet

Confirmed direct targets, activated, PMID 10659709 (1):
- PR1 (pathogenesis-related protein 1)
